# congenital hereditary endothelial dystrophy of cornea

Organism: Xenopus laevis
Source: Alliance of Genome Resources disease annotations
Evidence codes: IEA electronic annotation

A corneal endothelial dystrophy that has material basis in homozygous or compound heterozygous mutation in the SLC4A11 gene, which encodes a sodium borate cotransporter, on chromosome 20p13 and is characterized by thickening and opacification of the cornea, altered morphology of the endothelium, and secretion of an abnormal collagenous layer at the Descemet membrane.

Associated genes (2):
- slc4a11.L (solute carrier family 4 member 11 L homeolog): implicated via orthology, IEA based on SLC4A11 (Hsa)
- slc4a11.S (solute carrier family 4 member 11 S homeolog): implicated via orthology, IEA based on SLC4A11 (Hsa)

Identifier: DOID:0060649
Synonyms: CHED; CHED2; congenital hereditary endothelial dystrophy of the cornea; corneal dystrophy, congenital hereditary endothelial; corneal endothelial dystrophy 2; corneal endothelial dystrophy 2, autosomal recessive
Parent terms: is a autosomal recessive disease; is a corneal endothelial dystrophy; is a physical disorder
